# ZC3H8 (zinc finger CCCH-type containing 8)

Organism: Homo sapiens
Source: ChEA3 tissue library, innate immunity
Content: genes co-expressed with the factor in samples of this tissue

Co-expressed genes (300):
MAB21L3, SRGAP1, PGM5P2, RIC8B, NAALADL2, ZBTB8B, GEMIN6, DCD, CHST6, PLAG1, SIX3, SPATA17, RP11-229P13.2, NEUROD1, SAG, SPINK9, ASB3, CPEB1, FAM107A, NMD3, ZNF280B, ANKS1B, DPP6, ZNF462, AC006509.7,
SCYL3, MCF2L2, SLC13A5, ZBTB25, RPS6KA5, EXPH5, RP11-93O17.2, RNF152, COL8A1, HNRNPA1P54, RP11-324H7.1, ARHGEF26, ZNF397, CRPPA, OR9Q1, AC004386.4, PCDHB1, CHST12, SLC24A2, EYA1, OSBPL6, ARID5B, CDH19, RIMS2, TBC1D8B,
SPP2, RP11-38O23.4, GJD2, CTD-2062F14.2, HEPACAM, PRRT2, KCNJ6, RBM22P2, EEF1A1P31, RP11-24B13.2, CEP41, RP5-928E24.4, ERBB3, SHISA2, PLA2R1, PLD5, RP5-994D16.11, GSDMB, AC073065.3, ZNF546, GSTO2, FANCD2, CYP3A5, REXO1L1P, ETFBKMT,
RNF215, MYLK3, NEK5, BMPR1B, INPP5F, SKINT1L, RPS3AP46, SLC3A1, FGF8, ANK3, CNDP1, SCRG1, CIBAR1P2, GDPGP1, SHOX, CLDN11, PGBD4, AC008565.1, GPLD1, ZBTB8A, CA5A, SLC35A3, RAD54L2, SYT14, LETM1,
RP11-354K4.1, FRK, GOLGA6L2, GABBR2, TMTC3, SLC4A1, WDR43, SHH, TRIML2, ZNF835, PCDHA5, MGAT4C, BTBD9, MARVELD3, Z97634.3, ZNF26, RP11-628J14.1, ZNF688, MGA, ZNF527, PPIAL4G, NPFFR1, GCNT3, DNAL1, RP11-350O14.18,
TTLL5, PDZD8, NHSL1, ZNF829, TTC19, MARCKSL1P2, RP11-111M22.2, PDE10A, RHD, ZNF891, KAT7, CCNI2, HOXB13, RP11-484L7.1, RNFT2, UBXN6, ATAD3C, GRAMD4P3, HLA-V, ADAM32, TMEM212, SLC9A4, PTPN14, CDIN1, SULT1B1,
AC156455.2, SLC4A5, GOLGA6L22, KSR2, AFG2A, SCN2B, SRRM4, TRMT9B, PRKAR2A, DEPDC4, FAM221A, MS4A2, MROH7, ADAMTSL3, NAV3, CMB9-22P13.1, TOGARAM2, LIX1, LIPH, MINAR2, CCBE1, CNKSR3, H4C15, RASEF, HERC2P8,
CFAP54, METTL8, SPIRE2, MECOM, KLRD1, KB-1980E6.2, COL28A1, RP11-358L22.2, HERC2P5, ZNF268, AC109486.1, NOPCHAP1, FAM228B, AC008914.1, POTEC, DNASE1, IRAK1BP1, CFAP74, GUSBP3, DIP2C-AS1, FGF13, RP11-578F21.4, METTL21A, MC2R, MIX23,
AC009060.1, RILPL1, COMP, ANXA8L1, EFNA5, ZNF70, SLC60A2P1, MARVELD2, FBXL18, WDR31, CACNA1A, TYRO3, MRPS23, ABCC9, HAS2, H2BC26, CNOT7, TMPRSS4, ATP10B, ALG14, RP11-814E24.1, FSIP2, TRIM72, ZNF285, CDC27P1,
RIT1, TRIM73, KPNA5, SLC35G5, CCDC122, RP11-629F19.1, CYP46A1, CFAP69, PRSS27, U2AF1L4, NRN1, RP11-307A17.2, ZDHHC15, PKD1L2, FGF12, PKP2, SLX4IP, TMEM45A, CTD-2521M24.4, COG8, KCNE4, LRRC74BNL, WFDC1, IGSF9, ZNHIT1,
TFAP4, HTN1, SENP5, FBXL17, PPM1K, CCDC169, RUFY2, PLPP2, LMOD3, MANSC1, RP11-503N18.5, ANKRD30B, CFAP92, AL023875.1, FBXO15, CLDN4, ZNF442, ZNF426, WDPCP, MYO15A, TCF23, RIC3, MMS22L, HERC4, RP11-325O24.5,
EML6, RP11-290O12.1, NAP1L6P, LCLAT1, ACVR2B, TCF21, AC008132.13, RP11-749H20.3, CYP2C9, MIPOL1, RP11-154D6.2, GYG2P1, AP002962.1, KLK2, KLHL30, SLC30A7, TMEM144, UBE2D4, RP11-451G4.2, ELAPOR1, FLRT2, PCSK5, MTND1P23, SMAD2, SACK1F
